Organism: Rattus norvegicus
Source: Rat Genome Database disease ontology annotations
Evidence codes: ISO sequence orthology

Genes annotated directly (6):
- Ccl20 (C-C motif chemokine ligand 20): ISO PMID:21715145
- Clu (clusterin): ISO PMID:11085517
- Fgf10 (fibroblast growth factor 10): ISO PMID:24582960
- Mir21 (microRNA 21): ameliorates, ISO PMID:21646541
- Nrg1 (neuregulin 1): ISO PMID:31892232
- Tlr2 (toll-like receptor 2): ISO PMID:24617037

Further genes annotated to more specific terms (35):
Il7, Tmc8, Ptpn11, Tmc6, Mapk8, Cib1, Birc2, Il6, Myd88, Klrk1, Tlr8, Tlr7, Pdcd1, Tlr4, Il2, Cxcr4, Tnf, Ifna1, Cd8a, Rhoh, Birc3, Il4, Tnfrsf18, Il12b, Ctla4,
Serpinf1, Il10, Tgfb1, Tlr9, Itgal, Ptpn6, Il21, Ncr1, Tlr3, Foxp3

Disease: skin papilloma
A skin benign neoplasm that is composed of epithelial cells and a fibrous stalk.
Identifier: DOID:3178
Synonyms: cutaneous papilloma; papilloma of skin; verruca; verrucas; wart; warts
Parent terms: is a Human papillomavirus infectious disease; is a papilloma; is a Benign Skin Neoplasms, Epithelial; is a Viral Skin Diseases
Child terms with annotated genes: WHIM syndrome 1 (1); anogenital venereal wart (28); epidermodysplasia verruciformis (6); squamous cell papilloma of skin (2)
